Organism: Homo sapiens
Source: Harmonizome dataset DrugBank Drug Targets
Set type: drug
Association: protein-drug associations by manual literature curation
Measurement: association by literature curation

Genes (13):
- ABCG2 (ATP binding cassette subfamily G member 2 (JR blood group))
- FGF1 (fibroblast growth factor 1)
- FGFR3 (fibroblast growth factor receptor 3)
- FLT1 (fms related receptor tyrosine kinase 1)
- FLT4 (fms related receptor tyrosine kinase 4)
- ITK (IL2 inducible T cell kinase)
- KDR (kinase insert domain receptor)
- KIT (KIT proto-oncogene, receptor tyrosine kinase)
- PDGFRA (platelet derived growth factor receptor alpha)
- PDGFRB (platelet derived growth factor receptor beta)
- SH2B3 (SH2B adaptor protein 3)
- SLCO1B1 (solute carrier organic anion transporter family member 1B1)
- UGT1A1 (UDP glucuronosyltransferase family 1 member A1)

Gene set: Pazopanib
Link: http://www.drugbank.ca/drugs/DB06589
